autosomal recessive intellectual developmental disorder 71
Rattus norvegicus, Rat Genome Database disease ontology annotations

An autosomal recessive intellectual developmental disorder that has material basis in homozygous mutation in the ALKBH8 gene on chromosome 11q22.

Identifier: DOID:0081232
Synonyms: ALKBH8-RELATED CONDITION; autosomal recessive mental retardation 71; MRT71
Parent terms: is a autosomal recessive intellectual developmental disorder
Evidence codes: ISO sequence orthology

Genes annotated directly (1):
- Alkbh8 (alkB homolog 8, tRNA methyltransferase): ISO from OMIM; ISO from ClinVar PMID:25741868
